ICD10:I0
Homo sapiens, DISEASES (Jensen lab), knowledge channel; confidence from 1 to 5

Genes annotated directly (1):
- ELN (elastin): confidence 5, MedlinePlus
